GO term: cytoplasm protein quality control
Species: Gallus gallus
Database: Gene Ontology annotations
Description: The chemical reactions and pathways resulting in the breakdown of misfolded proteins in the cytoplasm, which are either targeted to cytoplasmic proteasomes for degradation or protected by chaperones to shield thermosensitive proteins from degradation until conditions allow disaggregation and refolding.
Identifier: GO:0140455
Parent terms: is a protein quality control for misfolded or incompletely synthesized proteins
Child terms with annotated genes: cytoplasm protein quality control by the ubiquitin-proteasome system (3)
Aspect: biological process
Evidence codes: IBA biological aspect of ancestor; IEA electronic annotation

Genes annotated directly (2):
- UBR4 (ubiquitin protein ligase E3 component n-recognin 4): involved in, IBA; IEA
- UBR5 (ubiquitin protein ligase E3 component n-recognin 5): involved in, IEA

Further genes annotated to more specific terms (1):
- RNF126 (ring finger protein 126)
